# RNA catabolic process (GO:0006401)

Organism: Drosophila melanogaster
Source: FlyEnrichr library GO Biological Process GeneRIF
Set type: genes linked to the term through PubMed papers that mention both

Genes (12):
pcm, aub, arm, wisp, mbf1, twin, nanos, Pc, mbl, bam, E(z), Rcd-1
